# miR-153-3p

Organism: Mus musculus
Source: TargetScan Mouse
Method: predicted from conserved seed matches in 3' UTRs; 8mer sites are usually the strongest, then 7mer-m8 and 7mer-A1

Predicted targets whose best site is 7mer-1a (249):
2510009E07Rik, Abhd13, Acot13, Acvr1b, Acvr2a, Adamts8, Add1, Ap5m1, Arhgap23, Arhgef4, Arid1a, Arid4a, Atad2b, Atf2, Atg5, Atp11c, Atp2b4, Atp2c1, Azin1, Azin2, B3galnt2, B3gat2, Bach2, Bahcc1, Bpnt2,
Cacna1c, Caln1, Cap1, Carmil1, Cbx5, Ccnd2, Chrm2, Clcn3, Cpeb2, Cpeb4, Creb5, Crtc1, Csnk2a2, D630045J12Rik, Daam1, Dagla, Dcaf5, Dcc, Dclk1, Desi2, Dnaaf2, Doc2a, Dock9, Dpp4, Dpp6,
Efhd2, Eloc, Faf1, Fam168a, Fam168b, Fam228a, Fap, Farp1, Fat3, Fbxl14, Fbxo33, Fer, Fli1, Fmr1, Foxo3, Fxr1, Galnt3, Gan, Git2, Glce, Gm5819, Gnpda2, Gphn, Gpr158, Gpr4,
Grik2, Hdlbp, Hecw1, Hecw2, Igf1r, Il12b, Ilrun, Ipo7, Iqck, Irf2, Irs2, Irs4, Irx2, Itpr1, Kcna2, Kcna4, Kcnb1, Kcnh7, Kcnip4, Kcnk12, Kcnk3, Kcnmb2, Kcnq3, Kctd1, Kctd9,
Klf6, Klhl5, Kmt5b, Kpna4, Kremen1, Lcor, Ldlrad4, Lnx2, Lrrc57, Lyst, Macir, Map3k4, Map3k7, Mast4, Med25, Mef2c, Mettl23, Mfhas1, Mfn1, Mon2, Mpped2, Mrpl47, Msi2, Mtdh, Mterf2,
Naa15, Nav1, Nbea, Ncoa2, Ndufb9, Nf1, Nhsl3, Nmt2, Nova1, Nr3c2, Nrep, Otx2, Paip1, Pcdh8, Pcdha10, Pcdhgc4, Pcyt1b, Peli1, Phf13, Phf20, Phf3, Phip, Piga, Pip4p2, Plekhm1,
Plppr4, Pou3f3, Ppp1r12a, Ppp1r12b, Prdm16, Prkab2, Prkar2b, Prrc1, Ptbp1, Ptgfrn, Rab11fip2, Rab12, Rab3gap1, Rab7, Rabl3, Rala, Ranbp2, Rbm26, Rcan2, Ret, Rgcc, Rictor, Rsbn1, Rtn4, Rtn4rl1,
Rufy2, Runx1t1, Runx2, Sar1b, Sass6, Satb1, Sbno2, Scaf8, Scn3a, Scn5a, Sell, Senp7, Sh3kbp1, Ski, Slc17a2, Slc26a7, Slc44a1, Slitrk2, Smurf1, Socs2, Sox6, Sp3, Sp4, Spry2, Sptbn1,
Ss18, Ssbp3, Stau2, Stimate, Stmn2, Strn, Swt1, Syn3, Syt4, Taf4, Tbx3, Tceal1, Tcerg1l, Tcf4, Tmem170b, Tmem212, Tmsb4x, Tmub2, Tnik, Top2b, Trpc4, Trps1, Tshz1, Txndc11, Ubfd1,
Ubl7, Uhrf2, Unkl, Uty, Vash2, Vezf1, Wwp1, Xylt2, Ythdc1, Zbtb20, Zbtb34, Zbtb43, Zbtb7b, Zc3h12c, Zcchc24, Zdhhc6, Zeb2, Zfp148, Zfp521, Zfp644, Zfp652, Zfp703, Zmiz1, Zzef1

Predicted targets whose best site is 7mer-m8 (232):
Adam10, Ago2, Akap6, Ankrd40, Ano3, Apbb2, Apc, Aplp2, App, Appl1, Arhgap36, Arhgap5, Arl4a, Arpp19, Asxl1, Atf6, Atf7, Atp13a3, Atp8a1, Atxn1l, Bbx, BC005537, Bod1l, C2cd2, Cabp7,
Cadm3, Camk1d, Camkk2, Cand1, Canx, Cask, Ccbe1, Cdk13, Cdo1, Celf2, Chst15, Cited2, Cltc, Cnn3, Col4a1, Crebbp, Csnk1a1, Ctdspl2, Cux1, Cux2, Cyfip2, Dcp1a, Dcp2, Ddi2, Dlg2,
Dlgap2, Dmxl2, Dpysl5, Ebf2, Elavl2, Elavl4, Eme2, Eml6, Epha4, Etfrf1, Ext1, Fam135b, Fam171a1, Fam184b, Far1, Fat2, Fbxl3, Fem1c, Fgfr2, Fign, Foxo1, Frs2, Fsd1l, Fyn, Galnt7,
Garem1, Gatad2a, Glcci1, Gm9938, Gmcl1, Gnai3, Grik3, Grip2, Hipk3, Hlcs, Iars1, Ide, Itprid2, Jarid2, Kansl1, Kbtbd8, Kcnip2, Kctd5, Kctd6, Klf3, Kmt2a, Kmt2b, Lamp1, Larp1, Lingo3,
Lnpep, Lpgat1, Lrch1, Lrp12, Mafa, Magi1, Man1c1, Mapk1ip1l, Mapk4, Mat2a, Mcl1, Mdga2, Mef2a, Mfap3l, Mier3, Mkx, Morc3, Mosmo, Myb, Nfe2l2, Nme1-nme2, Nme2, Nrarp, Nrg1, Nufip2,
Nup58, Onecut1, Onecut2, Orc2, Osbpl6, Paqr9, Pcdh7, Pcnx1, Pde7a, Phospho1, Pkig, Pkn2, Pkp4, Plxna4, Pou2f1, Pou4f1, Ppargc1a, Ppargc1b, Ppm1d, Ppp3ca, Prox1, Prr16, Ptchd4, Pten, Ptpn14,
Ptprd, Pxk, Rassf4, Rcan3, Rchy1, Rcor1, Rest, Rgs7bp, Ric8b, Rock1, Rock2, Rsc1a1, Rsf1, Ryr2, Scamp5, Septin11, Setd7, Sgk3, Six4, Slain2, Slc10a3, Slc1a2, Slc30a3, Slc38a1, Slc39a10,
Slc6a20b, Smarca5, Smim13, Smim14, Snap25, Snca, Sox11, Sptssb, Spty2d1, Src, Srpk1, Stx1b, Styx, Syt1, Tab3, Taf5, Tbc1d30, Tbpl1, Tet3, Tfam, Tfdp2, Tgfbr2, Tia1, Timm23, Tmem168,
Tnrc6a, Tnrc6b, Tnrc6c, Tor1aip1, Traf3, Trak2, Trim71, Trmt9b, Trp53inp1, Trpm8, Ube2w, Ube3b, Ubn2, Ubr1, Usp28, Uxs1, Vps37a, Wipf1, Wipf2, Xkr4, Ybx1, Zbtb21, Zcchc2, Zfp275, Zfp462,
Zfp518a, Zfp592, Zfp609, Zfp704, Zfpm2, Zfyve9, Znfx1

Predicted targets whose best site is 8mer (229):
1600012H06Rik, 4921517D22Rik, Acap3, Actn4, Adam19, Adam23, Adgra2, Ago1, Agpat3, Amph, Ank1, Ankrd50, Arf1, Ark2c, Asb10, Asb7, Atosa, Auts2, Bag4, Bend4, Bmpr2, Bptf, Bsn, Btbd7, Cacna1b,
Cacnb4, Cadm2, Cbfb, Ccdc50, Ccnt1, Ccser2, Cd300lg, Cdh4, Celf6, Chic2, Chmp4c, Cib2, Cirsr, Ckap4, Clcn5, Cmip, Crem, Crot, D030056L22Rik, Dach1, Ddit4, Dipk1c, Dmd, Dot1l, Dpy19l1,
Dusp3, Edem1, Eeig1, Efna3, Efnb2, Epha6, Ero1b, Fam229b, Fbrsl1, Fbxo32, Fbxo8, Fhip1a, Flrt2, Furin, Fzd3, Gab1, Gatm, Gdf10, Gfpt2, Gm10097, Gm527, Gm9930, Grb2, Grik4, Grip1,
Gxylt2, Hey2, Hnrnpa1, Htr1f, Iffo2, Ing2, Inhba, Inhbb, Ino80d, Itsn2, Jade1, Jag1, Kcna1, Kcna6, Kcnc3, Kcnd1, Kcnh5, Kcnq4, Kdm6a, Kdm7a, Kdsr, Klf13, Klf5, Klf7, Klhl3,
Lamc1, Lats1, Lhx9, Map2k6, Map4k5, Mbtd1, Mdn1, Me1, Mims2, Mios, Mitf, Mknk2, Mov10, Mtf1, Mtf2, Mycbp, Mycl, Mylk4, N4bp2l2, Naa50, Nav2, Ncam2, Nebl, Nek9, Neurod1,
Neurod2, Neurod6, Nfatc3, Nfia, Nfib, Nfic, Niban2, Nol4l, Nptn, Nudt4, Oprk1, Otud4, Otud7b, Pak4, Pakap, Pax2, Phc3, Pik3r1, Plcb1, Plekha3, Pls1, Ppm1h, Prdm11, Prdm2, Ptch1,
Ptpn3, Pura, Pxdn, Qki, Rabgap1, Rad54l2, Rai14, Rap2b, Rasa1, Rbak, Rbbp5, Rgs17, Rnf169, Rnf26rt, Robo2, Ror1, Rpl22, Rps6ka5, Rps6kb1, Rttn, Ryr3, Scml2, Scrt2, Sema4g, Septin8,
Sertad2, Sgcd, Sgms2, Sh3bp4, Sigmar1, Slc12a6, Slc16a7, Slc36a2, Slc4a4, Slco5a1, Smarcd2, Snai1, Sorl1, Sp9, Sphk2, Spocd1, St7l, Stk16, Stk24, Sun2, Syde2, Tagln3, Tbc1d19, Tent4a, Tesk2,
Tet2, Thap2, Tmem151b, Tnks, Tnp2, Tpcn1, Trip11, Trp53inp2, Ttc28, Ttyh3, Ube2k, Unc5c, Usp31, Utrn, Vamp2, Vwa5b2, Wdr26, Xkr7, Xylt1, Yipf2, Zbtb2, Zbtb26, Zcchc14, Zdhhc1, Zfp316,
Zfp385c, Zfp524, Zfp654, Znrf2
